Organism: Xenopus laevis
Source: Alliance of Genome Resources disease annotations
Further genes annotated only to more specific terms: 1335
Evidence codes: IEA electronic annotation

Associated genes (8):
- ctss.S (cathepsin S S homeolog): implicated via orthology, IEA based on CTSS (Hsa)
- ctss.L (cathepsin S L homeolog): implicated via orthology, IEA based on CTSS (Hsa)
- tnf.S (tumor necrosis factor S homeolog): marker via orthology, IEA based on TNF (Hsa)
- tubb3.L (tubulin beta 3 class III L homeolog): implicated via orthology, IEA based on TUBB3 (Hsa)
- tubb3.S (tubulin beta 3 class III S homeolog): implicated via orthology, IEA based on TUBB3 (Hsa)
- trpv4.S (transient receptor potential cation channel, subfamily V, member 4 S homeolog): implicated via orthology, IEA based on TRPV4 (Hsa)
- tnf.L (tumor necrosis factor L homeolog): marker via orthology, IEA based on TNF (Hsa)
- trpv4.L (transient receptor potential cation channel, subfamily V, member 4 L homeolog): implicated via orthology, IEA based on TRPV4 (Hsa)

Disease: neuropathy
A nervous system disease that is located in nerves or nerve cells.
Identifier: DOID:870
Synonyms: peripheral neuropathy
Parent terms: is a peripheral nervous system disease
Child terms with annotated genes: hereditary sensory and autonomic neuropathy (28); agenesis of the corpus callosum with peripheral neuropathy (1); familial episodic pain syndrome (2); mononeuropathy (13); neuritis (14); motor peripheral neuropathy (241); inflammatory and toxic neuropathy (1); brachial plexus neuropathy (2); neuromuscular disease (1023); cranial nerve disease (268); axonal neuropathy (11); Familial Visceral Neuropathy (2); diabetic neuropathy (49)
